microRNA set: regulation of carbohydrate utilization (GO:0043610)
Species: Mus musculus
Database: miEAA, GO Annotations indirect mature

microRNAs (5):
mmu-miR-15a-5p, mmu-miR-188-5p, mmu-miR-370-3p, mmu-miR-666-3p, mmu-miR-99b-5p
